# regulation of ubiquitin-dependent protein catabolic process

Organism: Homo sapiens
Source: miEAA, miRPathDB GO Biological process mature

microRNAs (13):
- hsa-miR-1180-3p
- hsa-miR-16-5p
- hsa-miR-138-5p
- hsa-miR-615-3p
- hsa-miR-505-5p
- hsa-miR-183-5p
- hsa-miR-21-5p
- hsa-miR-182-5p
- hsa-miR-100-5p
- hsa-miR-103a-3p
- hsa-miR-22-3p
- hsa-miR-155-5p
- hsa-miR-141-3p
